Organism: Gallus gallus
Source: Gene Ontology annotations
Aspect: biological process
Evidence codes: IBA biological aspect of ancestor; IEA electronic annotation; ISS sequence or structural similarity

Genes annotated directly (3):
- ARHGAP18 (Rho GTPase activating protein 18): involved in, IBA; IEA
- ABITRAM (actin binding transcription modulator): involved in, IBA; ISS
- HCLS1 (hematopoietic cell-specific Lyn substrate 1): involved in, IBA; IEA

Genes annotated directly: involved in, IEA (11):
ARPC5, ARPC5L, BAIAP2L1, CYFIP1, CYFIP2, CYRIA, FAM49B, GBA2, LATS1, LOC419677, PAK3

Genes annotated directly: involved in, IBA (10):
- HAX1 (HCLS1 associated protein X-1)
- FCHSD2 (FCH and double SH3 domains 2)
- LOC107056280 (drebrin-like)
- CTTN (cortactin)
- PFN2 (profilin 2)
- DBNL (drebrin like)
- PFN3 (profilin 3)
- FCHSD1 (FCH and double SH3 domains 1)
- ARHGAP28 (Rho GTPase activating protein 28)
- DBN1 (drebrin 1)

Further genes annotated to more specific terms (57):
ADD1, ADD2, ADD3, ARF6, ARFGEF1, BAG4, BAIAP2, BAIAP2L2, C15orf62, CAPG, CAPZA1, CAPZA2, CAPZA3, CAPZB, CARMIL1, CDC42EP1, CDC42EP2, CDC42EP3, CDC42EP4, CRACD, FER, FLII, GSN, HIP1R, HSPB1,
KANK1, KANK3, KANK4, LMOD1, LMOD2, LMOD3, MTPN, NCK1, NCKAP1, NCKAP1L, PRKCE, PTK2B, RLTPR, SCIN, SLIT2, SPTB, SPTBN1, SPTBN2, SSH1, SSH2, SSH3, SVIL, TENM1, TMOD1, TMOD2,
TMOD3, TMOD4, TWF1, TWF2, VASP, VIL1, VILL

GO term: regulation of actin filament polymerization
Any process that modulates the frequency, rate or extent of the assembly of actin filaments by the addition of actin monomers to a filament.
Identifier: GO:0030833
Synonyms: regulation of actin polymerization
Parent terms: is a regulation of actin polymerization or depolymerization; is a regulation of protein polymerization
Regulates: regulates actin filament polymerization
Child terms with annotated genes: negative regulation of actin filament polymerization (36); positive regulation of actin filament polymerization (27); regulation of barbed-end actin filament capping (4)
